# histone acetyltransferase binding

Organism: Gallus gallus
Source: Gene Ontology annotations
Aspect: molecular function
Evidence codes: IBA biological aspect of ancestor; IEA electronic annotation; ISA sequence alignment

Binding to an histone acetyltransferase.

Genes annotated directly (3):
- EGR1 (early growth response 1): enables, ISA PMID:9501495
- KANSL1 (KAT8 regulatory NSL complex subunit 1): enables, IBA
- KANSL1L (KAT8 regulatory NSL complex subunit 1 like): enables, IBA

Genes annotated directly: enables, IEA (12):
TAF7, PCNA, NR4A3, ECD, PAX6, BCAS3, SIRT2, MEF2A, GLI3, CEBPB, STAT1, TRIP4

Identifier: GO:0035035
Synonyms: histone acetylase binding
Parent terms: is a enzyme binding
